# estrogen receptor-negative breast cancer

Organism: Homo sapiens
Source: Alliance of Genome Resources disease annotations
Evidence codes: IEP expression pattern

A hormone receptor-negative breast cancer that is characterized by the absence of estrogen receptors.

Associated genes (1):
- CYB5R3 (cytochrome b5 reductase 3): marker, IEP PMID:26351264

Identifier: DOID:0060076
Parent terms: is a hormone receptor-negative breast cancer
